# LRRK2

Organism: Homo sapiens
Source: Harmonizome dataset KEA Substrates of Kinases
Set type: kinase
Association: substrate-kinase associations from low-throughput or high-throughput phosphoproteomics data
Measurement: association by data aggregation

leucine-rich repeat kinase 2. This gene is a member of the leucine-rich repeat kinase family and encodes a protein with an ankryin repeat region, a leucine-rich repeat (LRR) domain, a kinase domain, a DFG-like motif, a RAS domain, a GTPase domain, a MLK-like domain, and a WD40 domain. The protein is present largely in the cytoplasm but also associates with the mitochondrial outer membrane. Mutations in this gene have been associated with Parkinson disease-8. [provided by RefSeq, Jul 2008] (NCBI Entrez Gene Database, 120892)

Genes (9):
RPS11 RDX RAB5B LRRK2 AKT1 EZR SNAPIN MSN RPS15

Link: http://www.ncbi.nlm.nih.gov/gene/120892
